GO0008198 ferrous iron binding
Rattus norvegicus, miEAA, miRWalk GO mature

microRNAs (1):
- rno-let-7d-5p
